Organism: Sus scrofa
Source: Gene Ontology annotations
Aspect: biological process
Evidence codes: ISS sequence or structural similarity

Genes annotated directly (1):
- FOXL2 (forkhead box L2): involved in, ISS

Further genes annotated to more specific terms (2):
NPPC NPR2

GO term: granulosa cell differentiation
The process in which a relatively unspecialized cell acquires the specialized features of a granulosa cell, a supporting cell for the developing female gamete in the ovary of mammals.
Identifier: GO:0060014
Parent terms: is a epithelial cell differentiation
Child terms with annotated genes: cumulus cell differentiation (2)
